Transcription factor: Ash2l (ASH2 like histone lysine methyltransferase complex subunit)
Organism: Mus musculus
Source: TFLink, small- and large-scale evidence

Targets (3862):
Hectd1 Pdcd4 Bckdha Rtn4 Casp9 Celf6 Rsad2 Atf6 Ube3b Fbxl13 Dr1 Arf6 Per1 Dip2a Il1b Lmtk2 Klc1 Popdc2 Ncapg Nod1 Ybx1 Thrap3 Trim2 Uhmk1 Zfp12
Naglu Cxxc4 Atp9b Rnf216 Ints13 Txnl1 Sat1 Lta4h Mdm4 Mtor Emc4 Mettl26 Casp3 Unk Ice2 Morn4 Psmd13 Spryd4 Ncln Pbld2 Fam53b Cryzl1 Gde1 Gstm7 Pomt1
Chchd7 Atf1 Snx16 Eif4a1 Lrif1 Sptbn1 Gm28036 Trappc10 Wdr89 Exosc4 Cdk18 Cpeb3 Trib3 Sclt1 Atp6v1a Ptov1 Arf2 Stmn3 Tube1 Snrpa1 Dalrd3 Zfp444 Sec61g Ncapd2 Bckdhb
Mical2 Smpd4 Supt16 Susd1 Osbpl8 Xpnpep1 Tram1l1 Usf1 Naip2 Nphp1 Mospd3 Stard9 Zbtb3 Mcur1 Terf2ip Gpr146 Mgat1 Zfp292 Lsm6 Dnajb1 Gps2 Pbx3 Cryz Chm Cdc73
Ndufc2 Eri1 Ccdc191 Hsp90b1 Nudt2 Uso1 Zfp473 Cmtm6 Rufy3 Rps20 Ppme1 Fxr2 Mpz Aggf1 Urgcp Mgst3 Trip11 Cr1l Atp6v1b2 Clip3 Herpud2 Tbce Zc3h14 Glcci1 Mad1l1
Dnajb9 Tspan4 Lmln Usp8 Pxmp2 Btbd3 Six1 Gm26596 Polr3c Lrrc28 Fbxo45 Bbof1 Txndc9 Sowahc Msantd2 Dpf3 Gstt2 Pcnx3 E2f2 Cdh7 Pgm2l1 Zfp809 Sec11c Cfap144 4921504E06Rik
Scn3b Arpp21 Rubcn Saxo2 Lnpk Gm14410 Zc3hc1 Pofut1 Xrcc6 Gm14325 St7l Mastl Cyp39a1 Slc29a1 Upp1 Abl1 Dlg4 Zfp58 Klf5 Clasp1 Fyttd1 Zc3h3 Nf2 Phf5a Celf4
Cyb5d1 Mars2 Slc39a9 Kdsr Hdac9 Ssx2ip Parp4 Aven Slc43a1 Mmut Ftsj3 Pou6f2 Rab21 Slc18a1 Fbxo8 Cib1 Cpt1c Cdk11b Tgfbrap1 Aak1 Cish Il20rb Tom1 Tmt1a2 Tspan5
Nedd9 Cfap300 Tbccd1 Yif1b Anxa11 Stk11ip Zup1 Zw10 B4galt3 Slc45a1 Hsph1 Gm28557 Zbtb40 Extl2 Ifnar2 Wdr45 Ctdp1 Stx12 Vcpip1 Cisd2 Ino80c Glb1l Actl6b Zfp623 Zkscan2
Abca7 Alad Dram2 Faxc Airim Rab3c Rpl30 C2cd4b Cspp1 Myt1 Syt1 Arl13b Patz1 Cdc16 Gng10 Pcsk7 Rpl21 Rpl32 Tm2d2 Cul2 Rnf32 Atic Eif3l Myom2 Evi5l
Ift56 Bcl2 Strn4 Cds1 Zfp287 Deptor Slc7a11 Cryl1 Esrrg Tyw1 Nadk2 Klhdc4 Serf2 Lmtk3 Ppp2r5b Ddb2 Tbrg1 Rbms2 Rps27 Atosa Nol4 Ccdc77 Atg13 Kdm2b Cox7b
Odf2l Cnot7 Arhgap24 Rpain Pik3r2 Dctn1 Gabrb3 Phospho2 Hadh H2bc3 Ankrd44 Dnajc6 Hbs1l Spag9 Fbxo28 Fam168a Pnma8b Ambra1 Mfap1a Ctf1 Lrrfip2 Asb3 Trp53rka Adnp Hnrnpc
Kyat1 Rwdd3 Kti12 Ankrd40 Cenpu Elac2 Phactr4 Nkapd1 Tpm1 Mrps30 Jtb Psrc1 Lars1 Fv1 Trim9 Lrrc41 Manf Spata17 Actr2 Dcaf1 Slc25a25 Trp53bp2 Med10 Tax1bp3 Rwdd1
Zc3h15 Gmeb2 Fbxo22 Tnk1 Pin1 Rpl26 Rpl18 Tmx3 Zmym1 Atp8a1 Slc30a4 Gtf2a1 Nmi Txndc11 Nom1 Swt1 4931422A03Rik Rae1 Nans Zfp937 Aldoa Abcb7 Usp45 Nars2 Cct3
Pkib Pcdhb6 Pgm1 Slc35h1 Zfp763 Lsm5 Crebzf Zmat2 Pex5l Zfp189 Orc1 Yy1 Smurf2 Vta1 Taf3 Pdia3 Rnf170 Whamm Mib1 Snapc1 Ubfd1 Ccrl2 Prpf38b Stxbp4 Aox1
Rpl3 Dph6 Sema3b Eaf2 Scamp1 Med16 Zfp382 Aco2 Cltc Krabd3 Nemp1 Zmynd11 Clec16a Npy1r Slirp Ddt Polr1a Zfp972 Zfp784 Polr1b Srsf6 Hspa4 Cmas Trappc3l Reep3
Hexim2 Flywch2 Plekha1 Ttn Atn1 Fgf9 C1galt1c1 Rpl13a Hjurp Cadm2 Kif16b Thop1 Ctsl Gck Spcs2 Xrn1 Nprl3 P4ha1 Nsd3 Pag1 Ndufaf7 Ubn1 Plec Uqcc1 Rab15
Rps18 Wdr4 Slc4a8 Gm20604 Slc22a5 Cops3 Wdr11 Tmem242 Tcerg1 Strip1 Nedd4 Slc25a11 Mrpl54 Galns Got2 Tmem11 Mrpl1 Flcn Knop1 Fpgt Nab2 Aff1 Kank4 Ess2 Dnhd1
Rdx Tcf4 Dmwd Psma1 Rab2b Terf1 Frmd4a Haus6 Skic3 Cep164 Ppfia1 Cbx5 Acyp1 Hnrnpr Zfp354c Naa40 Ina Zwilch Egr2 Kif20a Edem3 Nudt1 Shc4 Zfyve27 Dcaf11
Mtg2 Rbsn Rpl4 Pcdhb3 Klhl18 Taf15 Slc12a2 Rragc Mrgbp Tsn Trpc4ap Gatad2b Ankrd52 Hspa14 Cdc123 Pate2 Nfkb2 Mad2l2 Wdr5b Pla2g2c Cand1 Usp49 Mcts1 Carnmt1 Ube2s
Ndufb6 Bod1l Fam53c Mob4 Nono Xpot Hoxd3 Tmem238 Gm26566 Psmb4 Chrac1 Sft2d2 Slc35a1 Mtrf1l Dimt1 Exo5 Taf9 Mrpl33 Eef2 Dcaf8 Gapvd1 Eny2 Mphosph10 Ilf2 Zdhhc4
Nav3 Cenpc1 Anln Ptdss1 Ubxn11 Hnrnph1 Gcn1 Unc5b Wdr83 Zfp866 Lurap1l Usf3 Nfkbiz Cyp7b1 Tmtc2 Gtpbp1 Polr3b St18 Aasdhppt Dnpep Plekhm3 Fhit Limk2 Psma4 Nme7
Nxt2 Trmt44 Hsdl2 Nemf Srsf11 Anapc5 Ftl1 Epha5 Cntnap1 Ahsg Stxbp1 Tmem179b Rab11a Zim1 Vegfb Naip5 Zfp521 Nol4l Entrep2 Armc2 Rad54b Septin7 Mical1 Ahsa2 Tmx2
H2ac11 Pdcd7 Epg5 Pprc1 Zfp407 Fdx2 Rnd2 Nmbr H2bc4 Lrguk Gm20695 Rpl28 Psme2 Zscan2 Tmem9b Tnrc6b Dll3 Ddr1 Spty2d1 Rpl41 Tex2 Rhbdd3 Cmpk1 Sdcbp Mtus1
Prdx5 Kdm4a Cnot9 Zfp354a AI987944 Bap1 B2m Als2 Nudcd3 Rsph9 Mtcl3 AW146154 Depdc1b Pde4b Mrpl53 Ift46 Zdhhc3 Mtfr1l Fam43a Camk4 Gm10941 Mars1 Cflar Dhrs7 Gm42957
Pcyox1l Cbr4 Snx6 Irak1bp1 Mybbp1a Eea1 Toe1 Rpl19 Hspbap1 Mix23 Dmtf1 Keap1 Apobr Mtfr2 Tubgcp4 Aars1 Dpf1 Btbd10 Rasal1 Trim26 Tmem163 Ube2k Dnah7b Ramac Slc29a4
Tacc2 Rpl29 Xrn2 Myl4 Park7 Grhpr Mef2d Chac2 Rmc1 Rtp4 Ccdc59 Eif2b1 Tm9sf4 Wdr82 Ino80b Eif3h Akap13 Cd2bp2 Sec22a Tenm4 Gm5901 Ddx55 Kctd10 Hdac8 Lmo7
Rtl6 Tnik Meaf6 Elp5 Csrp1 Dmxl2 H3-3a Amigo1 Dhx15 Hmg20a Trmt2a Pus10 Fiz1 Mrpl22 Lrrc40 Ybey Arid1a Tmem184c Trmt6 Pigk Alyref2 Tmem33 Slc15a4 Hmg20b Nde1
Lamc1 Wdr44 Rad9b Tmed7 Eloc Nif3l1 Brms1l Hmgb1 Smyd3 Vamp2 Rab3b Foxm1 Lmbrd1 Zdhhc5 Zkscan6 Ank3 Rsrp1 Fam161a Smdt1 Dock8 Zfp91 Mcat Kif15 Cxcl13 Zfyve19
Riox1 Ifih1 Acbd3 Ttyh1 Stxbp2 Cdca7 Lin52 Cttnbp2 Psmd14 Zfand5 Pgap4 Tor1a Qtrt1 Rb1 Ufsp2 Farsb Dusp14 Mrto4 Zfp606 Sh3bgrl Chordc1 Rsph3a Mepce Lman2l Eif3b
Rnf128 Zfp708 Gpalpp1 Ttc28 Trappc11 Psmb3 Cfap52 Nuak2 Gtf2e1 Adgrl3 Ppm1b Jmjd1c Top2b Tubb5 Tpk1 Mypop Cyb5a Selplg Tspyl1 Zfp281 Pi4k2a Tmem223 Rgs7 Vamp4 Wasf2
Rptor Gtf2a2 Zpr1 Tlcd1 Sugp2 Tnfrsf12a Apool Spg7 Cyp2u1 Psmb6 Aarsd1 Morc3 Maml1 Copb1 Syt12 Gnas Pigp Drg1 Ccng1 Mthfr Gtpbp4 Arpc5 Gm20403 Megf11 C2cd4c
Pank2 Mat2a Map3k10 Wfdc3 Fam20a Cfap70 Ube2g2 Bcl10 Herc4 Nsun5 Arhgap12 Gatad2a Ndufaf5 Yeats2 Ttc9c Ranbp2 Prmt3 Tph2 Arhgef10l Nkain3 Atp5f1b Atp5mc3 Sumo3 Pfkp Phtf1
Aifm1 Grpel2 Txlng Gm14418 Myc Pex10 Nup42 Poli Tceal7 Igfbp4 Taf4b Tax1bp1 Cyb561d2 Fetub Mocs2 Sirt3 Usp38 Ascc3 Smim18 Usp15 Rnf135 Gm20458 H2-T22 Iftap Ndufs1
Pigm Atp5f1c Wdr53 Rpp38 Dkc1 Tmem219 Zcchc17 Vdac3 Rnf121 Nsmce4a Zfp113 Mkrn3 Tor1aip1 Zfp691 Fos Meig1 Scml4 Dhodh Zswim8 Vps18 Mfsd12 Atrx Eif5a Rp9 Ywhag
Rhox2g Phf21a Spring1 Xndc1 Crisp1 Med1 Cdh2 Ndufs7 Dhx40 Cip2a Gabbr2 Ube2b Zfp790 Endod1 Abcc1 Gid8 Peak1 Phf12 Dad1 Parp9 Nrdc Nipa2 Ccser1 Klhl20 Srp19
Gins1 Tent2 Ttll11 Sem1 Dcaf5 Misfa Jrk Rundc1 Alg9 Ttll4 Atp10a Snrnp48 Hivep3 Pcdha3 Marchf3 Daglb Rpl24 Rbm41 Yipf4 Sec22b Blvra Atp6v1c2 Usp16 Ikzf5 Aco1
Rps27a Rabgef1 Anapc10 Cox5a Ttll5 Dach2 Larp6 Dcakd Rbm3 Lrrc18 Phb1 Paip2b Gm6871 Tut4 Capn7 Zfp653 Grcc10 Med15 Chaf1a Iqcg Ddx10 Ddx60 Tex9 Gars1 Cep44
2010315B03Rik Hif1an Mcu Cenpl Slc9b1 Prorp Igsf9 Pbld1 Lama4 Catsper2 Ak2 Fbxo38 Arf4 Bcl6 Zscan29 Zfp386 Esyt1 Septin2 Scn1b Hacd2 Josd1 Cenpw Rmi2 Dnajc8 Rbm27
Nfic Hist1h2ap Tbc1d8 Tesk2 Rnf38 Ubp1 Adam17 Ccdc146 Twf2 Ptk2 Fbxo48 Rtn1 Ndufaf1 Gm3646 Ascc1 Oasl2 Akr1b8 Fut10 Cct6b Pkd2l2 Shroom3 Zic4 Cnppd1 Nub1 Cox8a
Nup50 Pex5 Ferry3 Pcna Zfp609 Pttg1 Leng9 Mettl21a Mzt2 Axdnd1 Clasp2 Ppp1r9b Rad54l2 Stx18 Anapc7 Itsn2 Cnot6l Cdca8 Osbpl10 Scand1 Apba3 Xrcc4 Atad2 Poldip3 Tspan13
Itprip Dbp Arfip1 Apaf1 Mosmo Tpd52 Pspc1 Zfp458 Cdkn2c Ern1 Cdin1 Ndufs4 Npdc1 Ssbp3 Srp14 Zfp236 Tmem67 Rictor Rtca Tceal3 Lcmt2 Wdr24 Slc25a19 Mtdh Armh3
Zfp746 Skp2 Mthfsd Hibadh Ubr2 Fam162a Exoc2 Trp53bp1 Rcan3 Mcoln1 Lig4 Scn5a Wdr83os Usp24 Marf1 Rccd1 Fam98b Zfp64 Capsl Zfp629 Snx1 Rnf6 Zfp608 Btg2 Satb1
Scamp2 Slc4a1ap Ppp3cb Carf Atp5pf Psmb1 Oasl1 Kcnu1 Ttc1 Tubg2 Smco4 Kif5b Unc80 Abhd17a Clstn3 Zbtb6 Sirt1 Luc7l Gstm2 Slitrk1 Rbm5 Atp5pd Skap2 Glce Uba2
Ptges3 Atr Wwp1 Camta2 Pias4 Parp14 Umps H2ac21 Pigu Itpkc Daam1 Rad51 Ogdh Tmcc3 Nol12 Znhit3 1700056E22Rik Ankfy1 Rcbtb2 Pwwp2a Dlat Uqcrfs1 Rad18 Guk1 Uchl5
Asah1 Abhd12 Rab11b Mcee Rsbn1l Ccnl2 Man2c1 Supt7l Tbcd Immt Tfg Cgn Runx1t1 Gsdma2 Gm29427 Etv3 Yod1 Brca1 4930535I16Rik Tha1 P3h2 Ptpn12 Lysmd1 Acp6 Eif3j1
Gm26965 Rcc1l Gale Scai Gadd45g H2ac22 Cct5 Arhgef9 Unc50 Anp32a Zfand2b Mfn2 Otx1 Hcn1 Ptprn Atp5mg Dipk1a Mbd2 Pitpna Smad2 Afg2a Zbtb11 Ago3 Tyro3 Numb
Ifrd1 Chp1 Dnajb5 Zfp451 Alkbh1 Prnp Ska2 Fancg Rps15a Grn Ndrg3 Gm10642 Rc3h2 Tmem94 Eno1 Birc2 Snrnp40 Iqck Yju2 Sh3gl1 Ylpm1 Ppp1r13l Cwf19l2 Tfrc Trim28
Larp1 Morc2a Trappc3 Malsu1 Ubxn8 Dek Slc38a12 B3galt2 Plekhg2 Kcnj9 Lats1 Pnp E2f7 Osbpl1a Psma5 Sptb Mterf3 Nbr1 Hspa4l Pcmtd1 Zfp26 Krt4 Arhgap39 Eif3g Cep135
Irgm2 Zkscan4 Ube2w Mbd6 Sfxn5 Rab18 Naf1 Klhl8 Cox17 Tsga10 Adam10 Gm20449 Sh3kbp1 Arpc3 Snrk Rnft1 Adipor2 Ptges3l Cyp2j6 Mutyh Ssb Mtmr11 Zfp438 Osbpl3 Tlcd2
Ttc33 G2e3 Zcchc12 Ube2j1 Armc9 Smc4 Mbnl1 Gria2 Prdm6 Cnot10 Gm6133 Tirap Klhl7 Vmn1r4 Ccdc6 Tmub2 Traf5 Cenpe Tbl1xr1 Mprip 4933408J17Rik Lrp12 Pikfyve Zfp607b Nae1
Krtcap2 Mrpl13 Sh3bp5l Gtpbp3 Isg20l2 Cenpv Scn3a Mdh1 Adamts6 Cry1 Sp3 Ubxn1 Ehmt2 Pithd1 Sesn3 Klhl25 Arhgap11a Zfp773 Gpr162 Smarcc1 Commd6 Tbkbp1 Zfp715 Xpo7 Ift70a1
Ppp1r12b Arhgap6 Thbs3 Fanci Aspm Eef1a1 Gdpd1 Htatsf1 H1f1 Cog4 Prox1 Spice1 Socs4 Zfp956 Hus1 Fam185a Gmps Glg1 Llgl1 Tle4 Rmdn3 Uox Nudt13 Retreg2 Ankef1
Ell3 Cox7a2l Gm527 Slain2 Pafah1b2 Brwd3 Cpa2 Arel1 Zfp595 Cdk5r1 Mink1 Gfpt1 Utp4 Gdf9 Tbc1d10b Ergic3 Wdr25 Nme1 Phip Arhgap21 Gnpda2 Ifitm2 Frg2f1 Rep15 Tk1
Eif4a2 Polr3f Zfp322a Cald1 Gphn Igsf8 Prkar2b Pja1 Ccdc126 Myl12a Arid1b Tubb4b Hes1 Gdap2 Mid1 Tnrc6a Bag5 St6galnac4 Milr1 Gnb1 Senp5 Fdxr Hacd3 Gripap1 Mrpl3
Gabpa Arl2bp Thsd7a Hmgb2 Mapkbp1 Ticam1 Cox6a1 Frs2 Paics Tsc22d1 Preb Lypla1 4930503L19Rik Grpel1 Ddx39b Tepsin Dbf4 Cdc42ep4 Brcc3 Noazfp Idh1 Snrpc Ufm1 Snupn Id2
Cox7a2 Mamstr Rmnd1 Rdm1 Haus3 H2ac13 Stt3a Mrpl52 Mia2 Vps13a Arl4a Naa30 Rere Cobll1 Dcps Six6 Marchf9 Crtc2 Lsr Atxn3 Dio2 Gpi1 Hsd17b12 Aldh6a1 Strc
Gm37988 Polr1d U2surp Raly Nkiras2 Pdrg1 Casp8 Arid4a Rwdd4a Bmp2k Sh3rf3 Ttc39a Psmc1 Plekha8 Mef2c Sdhc Naa15 Sf3b3 Fnip1 Med19 H2ac18 Mtnr1a Gast Slc24a2 Oxnad1
Tomm70a Ing4 Ulbp1 Nfatc2ip Ppp1r21 Mllt6 Anapc1 Orc2 Nop58 Qdpr Sdhb Tssk6 Pknox1 Gga1 Arid5b Msmb Cycs Jazf1 Zfp511 Fam167b Polr3e Necab3 Srxn1 Scaf1 Ppp2r5d
Gstp1 Dars2 Casp8ap2 Scrn3 Tnfrsf14 Ehbp1 Mff Grhl2 Larp4 Bdh1 Atp5mc1 Smap1 Zfp617 Pnliprp1 Fam3a Nasp Pgap2 Pnrc1 Herc6 Dck Pax6 Sbds Cyth2 Commd4 Ift52
Zbtb18 Fem1a Rplp2 Tmt1a3 Atg16l1 Harbi1 Pi4ka Zdhhc21 Snx25 Micu3 Zfp207 Txnrd2 Zfp800 Dscam Eif3f Zfp318 Csnk2a1 Ubxn4 Pxylp1 Atp1b2 Mtmr9 Hvcn1 Rala Srpra Map4
Snrpa Itsn1 Urod Bzw1 Gm5113 Nt5c3 Ykt6 Pde1c Dst Prr14 Ccnb1 Cdnf Scpep1 Smim26 Itprid2 Gm5464 Cyhr1 Elavl4 Zc2hc1a Slc25a42 Acox3 Zfp457 Ift38 Nol8 Nufip2
Pals1 Zfp599 Mri1 Gba1 Rsbn1 H2ac23 Orc5 Ift74 Fastkd1 Clta Rbm22 Hnrnpl Mtif3 Slc16a1 Cadm1 Cox11 Bnip3 Prps1l3 Kif14 Ganc Bin1 Rb1cc1 Rufy2 Rab5if Ankrd34a
Fads6 Ggt7 Cstf2t Tbc1d9b Rsph3b Plgrkt Tjp3 Cib3 Dclk2 Ddx52 Slc9a1 Ccr10 Csf1 Zmat3 Abcf3 Usp32 Nln Tcea1 Rnf139 Rpusd4 Mycs Csnk1g1 Serinc1 Gna13 Cebpg
Msrb2 Marchf5 Uba7 Akr1e1 Ivns1abp Txndc12 Dtd1 Atg10 Coq10b Fancc Cdca3 Fyn Zfp953 Nr2f2 D3Ertd751e Brd7 Taf5 Ufsp1 Clcc1 Ttc14 Casd1 Sart3 Poc1b Pde4d Ercc5
Gnb2 Brms1 Fahd1 Prkaa2 Sf1 Mtf2 Hdhd2 Gm9837 Taf4 Akirin1 Elapor1 Usp36 Scly Hectd3 Mapt Kbtbd6 Nup54 Pnma8a Ndufa12 Cldn9 Exosc8 Sanbr Sumf1 Dpysl2 Rnf5
Rps11 Rttn Cdc25c Gbp6 Ppm1d Lrriq3 Smpdl3a Adi1 Gramd1b Arsk Xpo6 Foxa2 Bcl2l2 Cdc42bpa Gpbp1l1 Rrm2 Fam131a Alg3 Spindoc Abcb8 Ahctf1 Rps3 Ppp2r1a Ubb Gm28044
Cfap263 Amfr Pcdha4 B230217C12Rik Spns1 Zwint Ercc3 Mtmr7 Pcdhb10 Mkln1 Dnajb14 Thap12 Pik3c2a Dpf2 Kif3c Acox1 Pycr1 Slc30a9 Fam53a Grb2 Mrps31 Stk4 Parp6 Ankrd13a Tmpo
Tkfc Ap1ar Uqcc6 Papolg Psmd1 Dtwd1 Cxadr Taf6l Mdn1 Cyp11a1 Rtkn2 H2ac8 Pnpla8 Fkbp3 Fem1c Samd9l Ints3 Lipt1 Papss1 Polr3k Slc5a9 Arhgap23 Atg2b Copb2 Timm10b
Kctd1 Stat5b Stam2 Tcf3 Laptm4b Cnksr1 Ildr1 Cdc50b Gpatch1 Id3 Tulp4 Vmp1 Mis18bp1 Ggnbp2 Smarca4 Mettl17 Smc6 Zfp157 Cnot4 Rad21 Rplp1 Ostm1 Entpd6 Nop16 Cul3
Ywhaq Mov10 Pmpcb Anks1 Slurp1 Mtrex Lrrc8c Rapgef2 Grid2 Adar Ptp4a1 Rgs2 Stk39 Nlk Lrrc8a Frat1 Clpp Flrt3 Pycr2 Pex26 Tarbp1 Trmt13 Lyst Rpia Sh3yl1
Pcsk1n Marcks Zfp229 Smarcad1 Arnt Gtpbp2 Cdon Phkg2 Egln2 Eif2s3x Rexo2 Golgb1 Tmem131 Gstm5 Slx4ip Wiz Wasf1 Rap1gap Stard3nl Smndc1 Gm19684 Psmg1 Prkaa1 Atp5mk Klhl2
Egr1 Ccdc33 Rbm17 Kpna2 Poldip2 Dnm2 Mbd4 Nptn Zfp871 Aip Ldha Klhl38 Ift70b Bag6 Edrf1 Srrm4 Azin1 Hnrnpdl Rexo1 Ddx19a Borcs7 Rita1 Gpatch2 Tmem229b Mllt3
Wdr41 Topors Shroom1 Copz1 Nucks1 Raver1 Gab2 Zfp868 Ndufaf4 Haus5 Selenot Apbb3 Scyl3 Rnf20 Cutc Nfyc Pgap3 Rab40b Ttll10 Ddx59 Rev1 Tfcp2 Rab8b Fyco1 Zbtb21
Cct8 Usp48 R3hdm1 Syt14 Mia3 Dnajc21 Arid4b Cenpk Rps26 Mdm2 Dact3 Ift172 Dcun1d3 Sac3d1 Ssbp1 Tbk1 Clcn3 Fbxo33 Med24 Arfip2 Blzf1 Ech1 Foxj2 Rnft2 Dusp3
Vps50 Trak2 1110004F10Rik Cfl2 Srsf9 Zfp455 Dnajc15 Cutal Nobox Gtf2h1 Syncrip Eif4g2 Thnsl1 Exosc10 Sec23ip Sf3b2 Smarcd3 Plxna2 Ywhae Prep 2700049A03Rik Mmp28 Adprh Phyh Cplane1
Rnf213 Acbd5 Nfkbie Hnrnpu Qng1 Rlim Gdpgp1 Skida1 5530401A14Rik Pes1 Prcc Cep350 Akr1a1 Rpl35a Cul1 Atp2c1 Baz2b Rpl35 Rufy1 Samd13 Serbp1 Gtf2e2 Tlk2 Xbp1 Syvn1
Ccnj Nol10 Map4k5 Dnaaf11 Slc5a3 Coa8 Kif9 Ccnc Dusp13 Pi4kb Zfp1003 Sel1l Psmf1 Pclo Eprs1 Tmem184b Zcwpw1 Abhd4 Gbf1 Pms2 Fam222b Ndufa9 Srsf4 Emsy Ap2m1
Eif3c Cep41 Ppcs Slc49a4 Abhd17b Echdc1 Bcas3 Nupr2 Fam76a Ipo11 Rpl23a Tpt1 Myadm Ssu72 Vrk1 Umad1 Gimap9 Cln3 Fbxl18 Wdr75 Sgf29 Kif3b Matr3 Psmb2 Psmd3
Ccdc171 Wdr43 Acvr1 Fdxacb1 Dhx57 Stk33 Dhcr7 Rasal3 Nxpe3 4933406P04Rik Shmt2 Zfp637 Aqr Ndc80 Mcoln2 Tshz2 Nusap1 Gm16253 Poll Mest Mettl5 Lbp Gss Filip1l Tmem135
Gm20390 Nsmce1 Scamp4 Cops5 3300002I08Rik Ccar2 Trappc13 Mfap1b Cacna2d2 Otud7a Ccdc12 Rps9 Xpnpep3 Pcm1 Abhd13 Snx17 Map1lc3b Slco4a1 Dync1h1 Fam219a Tor3a Fads1 Sra1 Brd8 Zfp367
Stard3 Itgb3bp Sorbs2 Acadsb Ndufaf8 Trmt9b Rabif Map1a Coq3 Mx2 Dctn2 Dctn4 Elof1 Nsun6 Smyd4 Dync2h1 Arpc5l Rasa1 Zfp263 Ndufaf6 Alpk1 Tardbp Zeb1 Krtap3-2 Rps17
Nme6 Id1 Chgb Ccnl1 B4gat1 1810062G17Rik Togaram1 Wars1 Acaa1a H2bc9 Tbx1 Pdss1 Scd2 Dhx9 Fam193b Slc5a6 Mtmr10 Creg1 Zfp941 Zfp87 Eif4g1 Ola1 Fdps Gfer Nhlrc3
Tgif1 Afdn Ppie Lrrc51 Snx9 BC034090 Zfp882 Ppp1r36dn Crkl Dpy19l4 Yaf2 Btbd9 Pdlim3 Nup37 Arhgef1 Igtp Mrpl32 Zfp442 Nr1h2 Eml1 Sptbn4 Hmgcs1 Nalf1 Unc13a Dnaja2
Akr1b1 Cdc25a Cgrrf1 Slc25a17 Patl1 H2-T10 Atp2b4 Foxp1 Wdr12 Pnpt1 Slc31a2 Plek2 A730061H03Rik Nudt21 Gnpat Arl5a Ctnnd1 Srrm2 Rpl34 Mast2 Mrpl48 Pick1 Exd1 Kctd20 Cdkn2b
Dnajc10 Fhip2a Cirbp Hs2st1 Zfp952 Tpi1 Smc2 Derl3 Txn1 Oxa1l Depdc7 Smim20 C2cd4a Trdmt1 Npr1 Nrbf2 Ap4s1 Seh1l Fhl1 Supt5 Prn Ppp1r8 Nubp1 Lyrm4 Eral1
Fcf1 Commd1b Eme1 Cacybp Rtf2 Rad52 Hoxa7 Gng5 Selenom Tpgs2 Tom1l2 Tceal9 Prkag1 Med30 Arap1 Lyrm7 Dhx35 Crlf3 Cpe Calhm5 Phf20 Gabarap Hspb6 Tlr3 Kdm7a
Acaca Tra2b Bcr Cdk1 Actr3 Eef1akmt4 Rps14 Ywhaz Akap7 Gm826 Rps12 Utp15 Foxj1 Eif3i Clptm1 Ahsa1 Oscar Spata45 Fgf1 Cox6c Nipsnap2 Ufc1 Smarce1 Washc4 Srsf1
Ang Prdm10 Gbe1 Wdr31 Ppp1r11 Abca8b Dcaf13 Acot2 Entpd7 Zfp777 Sdcbp2 Myo5a Stoml2 Tmem266 Dnm1 Poglut2 Taf1a Rrp12 Tbc1d10a Fmc1 Vps26c Elp1 Abca5 Mrpl11 Osbp
Ctnnd2 Stil Aurkb Ap3b1 Agap2 Naxd Rpl37a Rpl38 Isca2 Dnaaf19 Zc4h2 Dhx58 Arrdc1 Tsacc Lyrm9 Zfand6 Upp2 Tpp2 Inpp5b Psd3 Ccnh Zfp354b Pin4 Ccdc90b Ppp1r15a
Aimp1 Zfp414 Champ1 Gm4791 Ccdc137 Fam168b Prkcsh Otud7b Atf2 Clcn4 Slc38a6 Cpped1 Tcte2 Ifi35 Ppp1r15b Golga1 Wrap53 Alkbh8 Tm4sf1 Gca Zfp764l1 Otub1 Cplane2 Spc25 Rpl11
Ap3s1 Sfpq Rab6a Col8a1 Fntb Meis1 Hectd2 Rbm43 Zgrf1 Tubd1 Rnase4 Zfp568 Ogfod1 Myd88 Scfd2 Nprl2 Copa Megf8 Lrpprc Eef2k Cib4 Ptrh2 Nxt1 Purg Rasa4
Lars2 Igsf9b Flad1 Pard6a Ranbp9 Rpl37 Rab14 Eogt Pkn1 Dnaja3 Ikbip Tmem9 Krt8 Mccc2 Shcbp1 Rbm47 Nsa2 Thyn1 Naa60 Ift57 Sec24c Rnf2 Rngtt Dgkd Cyb561
Plekhh3 Zfyve9 Clec2d Ss18l1 Plod3 Tzmp1 Bptf Nsun4 Cacna1c Sesn2 Ankrd17 Smarcal1 Yars2 Supv3l1 B3gnt2 Mapk7 Cep112 Prdm1 Kbtbd2 Slc16a14 Sar1b Garin1a Ttc19 Ube3a Zfp672
Fsbp Dnaaf10 Chek1 Trim46 Hoxd4 Suox Fuz D17H6S53E Cops4 Helq Cript Pigl Rnf34 Erich1 Dnajc24 Nrbp1 Abi2 Las1l Tmeff1 Abi1 Kifbp Mat2b Serhl Myh10 Hepacam2
H2ac7 Vps51 Tut1 H1f8 Med27 Ubqln2 Mtx2 Cyb5d2 Ctso Rnf113a1 C2cd2l Trmt10a Dnajb11 Pds5a Arpin Rpap2 Capn10 Xaf1 Ercc4 Lrrc61 Cpap Ralbp1 Eif3a Acad9 BC025920
Ccdc28a Ints5 Zfp148 Pls3 Zmym6 Znfx1 Spink10 Jpt1 Mettl15 Plekha4 Ppp1r42 Nudt5 Hdac1 Bhlhb9 Serinc3 Onecut2 Pars2 Crls1 Aldh3a2 Trp53 Ginm1 Urm1 Gng2 Lratd2 Nr2f1
Slc35f6 Serpina1f Gm5447 Ap1s1 Elf2 Dio1 Lrrc27 Kif18b Txn2 Sun1 Rcc2 Krit1 Uqcc5 Setd1a Kmt5c Ppp1cc Dusp16 Pcgf6 Lmbrd2 Tasp1 Rorc Zcchc7 Vps52 Fus Tmcc1
Khdrbs1 Sidt1 Gse1 Mus81 Ctsd Gon7 Cdk4 L2hgdh Itpr1 Ctr9 Plk4 Pih1d2 Zbtb24 Ikbkg Zfp472 Zfp217 Golt1b Rpl7l1 Nlrp4c Dmd Nlgn3 Suco Nisch Oacyl Myt1l
Polr1g Fbxo47 Gle1 Apol10b Mrpl45 Gm29609 Gimap6 Cacna2d1 Sdhaf2 Il15ra Ccl27a Thap1 Nup35 Fastkd2 Lrp10 Repin1 Kif21a Ndufs6 Erap1 Hipk3 Mcm3ap Zscan12 Bola1 Efr3a Trim41
Rab36 Gm5444 Tle1 Qrsl1 Mzt1 Slain1 Plcxd2 Slc25a36 Epo Ash2l Neil1 Ercc1 Fbxl14 C8b Zfp566 Msh3 Taf6 Tia1 Scoc Trappc1 Nosip Lsg1 Cd274 Ptprh Mrps21
Mbip Gm49342 Cdkl3 Ubr1 Tmem263 Ufd1 Vamp3 Faf1 Pik3ca Pcdhb4 Kdm5c Mipol1 Mtcp1 Dtl Cystm1 Eef1b2 Gm26920 Trp53i13 Atp6v1h Zfp383 Dym Glrx2 Dnajc2 Gspt1 Rnh1
Rit2 Atg9a Setd6 Arl6ip5 Rundc3a Tcp1 Ybx3 Ssmem1 Chd4 Zfp770 Zbtb7c Plek Rmp64 Prpf4 Zfp280b Tmem222 Trub2 Snrpb2 Agpat1 Rnf185 Tmem62 Naca Smim10l1 Rimbp2 2310061I04Rik
Ddit3 Elavl1 Mettl25b Fbxl19 Elmod2 Hspa5 Osbpl9 Mpv17 Ppp4r3a Golph3l Gm5141 Rnmt Srrt Dcun1d5 Gsk3a Aaas Atpsckmt Gm5617 Abraxas1 Ankrd54 Skil Zfp111 Atg5 Dclre1b H3c1
Hspa13 Rnf114 Naa50 Wfdc16 Gtf2h5 Cwc22 Tceanc2 Zmat5 Nkap Zkscan14 Tefm Cdhr1 Smcr8 Itpa Tspyl4 Bag2 Ddx1 Mrps9 Eif2d Nfia Tomm40l Tars1 Vtn Lbhd1 Sephs1
Mad2l1 Cdh10 Zfp949 Txndc16 Acad11 Zfp706 Mmadhc Zfp212 Pex3 Zfp788 Rab3ip Ipmk Msto1 Gne Rap1a Cwf19l1 Tnfaip3 Rnf167 Lmo4 Cit Ube3c Nmrk1 Gm28539 Nudcd1 Ppm1k
Pcdha6 Galc Pinlyp Saraf Stc2 Kmt5a Psme3 Sri Dynlt2b Paxip1 Acot8 Rabgap1l Tm9sf3 Hexim1 Tmem41b Zswim7 Cenph Senp7 Rnasek Cep83 Tmem192 Canx Xpo4 Xpo5 Snph
Gucy1a2 Lrrc9 Abcb10 Mrps6 Cwc27 Pdcd11 St13 Nit1 Prkar1a Ift22 Bmpr1a Mki67 Cilk1 Rfx5 Cltb Tmem39a Phka1 Mtpap 3110001I22Rik Pex11b Pcdhb14 Nalcn Gm10645 Nbea Pisd
Neu3 Npat Cpne1 Lsm8 Cdk5rap2 Zfp524 Nrxn1 Zfp553 Iqgap3 Arsb Snapc3 Psmc5 Micos10 Aptx Nrf1 Get4 Ppp2r5e Ilrun Men1 Emc3 Pum3 Ampd2 Ap1m1 Usp6nl Riok3
Pxmp4 Svil Mon1a Surf6 Epb41 Tomt Ddx47 Ube2u Krtap15-1 Zfp101 Syf2 Hycc2 Med28 Anapc16 Pkia Cep76 Enox2 Dhx29 Crk Timeless Isoc1 Atad5 Cdk12 Ubr7 Ap4b1
Dph2 Hmgcr Polb Tada2a Ndufa3 Stk16 Minpp1 Rps6kb1 Chpf2 Fnbp4 Ap3b2 Cept1 Ythdf2 Bivm Lpcat4 Kdm4c Plekhb1 Ccdc17 Arhgap30 Ttc39b Sqle Mien1 Smad1 Git2 Ndufv2
Tbp Ptcd2 Fndc3a Dnajc19 Kcnc4 Zfp839 Oga Stag1 Trappc2 Tmx4 Bfar Pik3r1 Scp2 Zfp345 Pnisr Ica1l Ran Tbc1d12 Retreg1 Rpl13 Atp1a1 Znrf2 Lmo1 Ca9 Ap5m1
Odr4 Or10g7 Rnf111 Nbas Gatc Selenoh Itch Casc3 Gemin2 Eif2b2 Fer1l6 Pemt Hbp1 Trappc4 Picalm Rpusd2 Actrt3 Zc3h7a Mzf1 Dhx33 Slc25a20 Sptssa Zbtb38 Gramd1a Exosc9
Gm12258 Zfp758 Rab3gap2 Mllt10 Abca4 Dmxl1 Snrpb Tox Rbm12b2 Cuedc2 Hypk Arih1 Armc8 Ercc2 Mnat1 Sfswap Zfp85 Klhl22 Drosha Cog7 Cped1 Timm9 Gpr155 Slc68a2 Cds2
Skp1 H2az1 Insrr Ruvbl2 Gnaq Bard1 Smim30 Traf2 Agbl3 Atg16l2 Pomt2 Bbs10 Wbp11 Mtmr14 Cdca4 Dctn6 Asxl2 Lactb Ncoa4 Mtx1 Ppp5c Akap1 H2az2 Zdhhc17 Gtf2h4
Slc25a44 Foxj3 Pik3c3 Ints4 Creb3l2 Slc2a5 Bcar3 Brix1 Chmp4b Cad Ncbp1 Fig4 Zfp942 Mapk1 Kpna4 Cirsr Rsrc1 Pced1b Lig3 Dnajc5 Ecd Anxa2 Trmt112 Poc1a Serf1
Gm27029 Faah Mast4 Cat Bcl9 Gabpb2 Rwdd2a Gm43302 Vrk3 Jmjd8 Arhgap32 Krcc1 Traf6 Ppm1g Fmn1 Kdm5a Pold2 Atf4 Ranbp3 Ogfr Atxn7l1 Rbfox3 Atrip Zc2hc1c Derl2
Ptpn18 Csde1 Trim23 Tmem237 Pdhx Sectm1b Prdm4 Med6 Fam174b Eif2s1 Rpl22 Atp6v1c1 Ccl25 Nek7 Pdap1 Cdkn1b Rabggtb Kdelr2 Cmc2 Ccdc88a Zranb2 Fchsd1 Luc7l2 Gatb Fbxo4
Ccdc162 Asxl1 Tmem69 Gstm1 Crb1 Nf1 Eef1akmt2 Thoc2l Lztr1 Kdm8 Zbtb26 Ttc8 Mrpl30 Atcay Gtf3c2 Zbtb7b Galk2 Pfdn2 Dtx3l Txnip Mideas Atp7b Fip1l1 Ccz1 Ypel1
Atp6v1d Gm37240 Zfhx4 Sdr42e1 Mier1 Asph Lgr4 H2-T23 Exosc5 Ppa1 Nrxn3 Sv2a Trip4 Pogz Idh3b Schip1 Dexi Golga7 Dennd5b Coq4 Laptm4a 1700113H08Rik Gbp7 Dis3 Cdc45
Selenos Tex261 Gpld1 Klrb1a Tmem128 Zc2hc1b Arhgef11 Fen1 Lsm14a Egr4 Rnf103 Ip6k2 Tmem234 Mroh8 Gap43 Cfl1 Rxylt1 Ostc Dzip1 Sys1 Chmp7 Cep78 Use1 Wbp2 Cdk7
Hpf1 Agbl5 Six4 Zfp971 Ddx24 Cog1 Dzip3 Nvl Krt23 Cdc6 Dido1 B3galt9 Anapc13 Oaz1 Gstp3 Tmem138 Xrcc1 H2ac4 Rangap1 Tspan3 Eed Cxcl17 Mogat1 Ccdc124 Tapbpl
Nup85 Prkcz Galntl6 Marchf6 Pnma1 Zfp644 H2ac6 Efcab7 Uros Gm49486 Nt5c Ninj2 Tpd52l2 Nek4 Frat2 Rfesd Pcdhb9 Tmem147 Ascl1 Rps27l Dstn Irgm1 Plpp3 Mtmr4 Ppwd1
Pias2 Lims1 Rbm42 Ung Pef1 Setmar Tmem209 Exd2 Zfp3 Galnt3 Sdf2 Pdcl Cdk5rap3 Rhno1 Zfp689 Mcm3 Nsrp1 Knl1 Ptpn9 Gpbp1 Rgs3 Ncald Ttll13 Vipas39 Nab1
Zfp219 Trip12 Dnajb12 Tmem120b Coasy Ak9 Clcn2 Zc3h8 Tomm7 Nfxl1 Vcp Tnfaip1 Ankrd55 Ube2h Rpl9 Pik3r4 Pigf Zfp235 Zfp995 Zmynd8 Cry2 Efcab14 Xrcc5 Ak6 Cdc14a
Meis2 Tubgcp3 Pkp4 Tapbp Spint2 Dmac2 Aanat Slc25a51 Cox18 Vps13b Cdk2ap1 Rnf169 Serpinb6a Kansl1 Rabep2 Pcmt1 Tspan31 Pip5k1a Pla2g2d Mob1a Kntc1 Rbm12b1 Pwp2 Srrm1 Slc19a2
Tmem102 Cfap97d1 Hif3a Cradd Glt28d2 Zfp940 Pja2 Tyw2 Kbtbd3 Zfp410 Sgms1 Zswim3 Zfp850 H2bc18 D630036H23Rik Col19a1 Ky Zfp35 Enkur Map3k11 Esrrb Unc13b Acyp2 Creld1 Zfp960
Rtp2 Sphk2 Mapre3 Glrb Sir2l1 Cop1 Hnrnpd Ing2 Bag1 Krtap17-1 Tfpt Khdc4 Lrch3 Desi2 Napg Ypel5 Calca Ttk Tbc1d1 Tkt Wdpcp Zfp579 Klhdc9 Slmap Zc3h7b
Zranb3 Calu Rcan1 Blcap Sirt4 Syt16 Timcc Shank2 Kat7 Poln N4bp2 Rtn3 Gprasp3 Gsdmd Rnf10 Tex14 Ezh2 Atp9a Ypel2 Prpf31 Cenpp Myo10 Hc Rbbp5 Vps45
Epm2a Zcchc8 Metap1 Sco1 Banp Prrg2 Acbd6 Rhbdd1 Ncaph 4930558K02Rik Tmem106c Tbc1d9 Trpm7 Slf2 Vegfd Slk Sil1 Ccna2 Sesn1 Cyb5r4 Clic1 Stx8 Irf2bp1 Fgfrl1 Nbeal1
Ints8 Frg1 Mkks Rps29 D2hgdh Tmem248 Utp25 Mpp2 Suv39h2 Cd276 Elavl2 Tufm Brip1 Cyp4f13 Sumo2 H4c1 Heatr6 Cdc40 Bbx Tmed10 Etv1 Foxo4 Ppargc1a Ptpn23 Otud6b
Atp23 Zdhhc15 Fndc11 Cdk20 Gatd1 Gm20521 Pde4dip Bmyc Zfp1 Rcc1 Spsb4 Slc60a2a Ankib1 Fez1 A930004D18Rik Dpm3 Kbtbd11 Pgam1 Depdc1a Rbp7 Rdh13 Mtfmt Dzank1 Tmem106b Scnm1
Rpn2 Ubxn2b Rell1 Wdr93 Etf1 Ncbp2 Mettl25 Odad1 Bmf Hmgxb4 Dpagt1 Stat3 Mrpl43 Cstf3 Raph1 Rtcb Sos1 Prc1 Gpatch8 Isg15 Polr1f Nav2 Adck2 Fbxl15 Ostf1
Sin3a Smarcc2 Psph Golga5 Crem Cox14 Dhrs7b Ssr2 Kif11 Rnasel Cpsf2 Ripk4 Sarm1 Magohb Slc24a4 Dhx30 Atp6v1f Med7 Irgq Tma7 Chchd2 Pdss2 Pex7 Serp1 Crtc3
Dstyk Tnfsf13 Lamtor4 Lemd3 Prkacb Lrch4 Dicer1 Spc24 Pfdn6 Ruvbl1 Cdk19 Ska3 Mettl23 Kctd2 Arid3b Yipf2 Gsn Secisbp2l Zfp935 Snx21 Naa38 Smg6 Zfp408 Yes1 Ttc3
Eftud2 Prkcg Erc1 Sh3d19 Pdcd2 Arih2 Mapk3 Ubr5 Tti2 Wdr46 Incenp Szrd1 Zdhhc13 Atf7ip Uqcc3 Zbtb20 Apon Oxr1 Agk 2410002F23Rik Tmem183a Camsap2 Ece2 Pcdh9 Mpv17l2
Kdm4d Dnajc1 Marchf4 Gm14322 Anapc15 Chd6 Baz1a Cabin1 Map2k5 Ube4b Tent5d Hdhd5 Ciao2a Kifap3 Pno1 Rnpc3 Aldh9a1 Mpi Stk40 Psmd11 Uqcrq Ube2n Mpzl1 Cdhr4 Nxf1
Orc6 Zmpste24 Kpna6 Edem2 Tmx1 Atl1 Rbm12 Sacm1l Cep120 Taf7 Son Trim39 Dusp15 Smyd2 Map2 Mtfp1 Cpeb2 Churc1 Cep162 Mitf Ccdc73 Fbxo9 Zfp84 Rad51ap1 Btbd8
Pomgnt1 Trim17 Rnf217 Bahcc1 Rbm25 Tap2 Ppp1r37 Lrrn3 Sstr2 Esf1 Adgrv1 Commd3 Cd47 Thumpd3 Mindy1 Fubp1 Znhit2 Coil Vma21 Gpn1 Rab34 Lrrc49 Tmed5 Dcun1d1 Gm6034
Ccdc50 Tcp11l2 Ate1 Mcf2l Btf3 Arhgap1 Cxxc1 Fh1 Nedd8 Polr2a Erlin1 Mgat4a Akt2 Tcp11l1 Greb1 Ppig Top2a Macroh2a2 Sdad1 Zfp948 Chd8 Gfm2 Tec Cep128 Rbm8a
Usp18 Ccdc174 Sipa1l3 Gm11042 Nfib Cnih4 Zfp143 Agpat4 Nfe2l1 Fancm Zfp260 Timm21 Samd8 Hk2 Atxn7 Acvr2a Or2av9 Taok3 Tpr Pex1 Cpeb4 Pdxdc1 Kng2 Parp16 Hmbox1
Fam117a Zdhhc12 Dnal1 Mgrn1 Cox10 Nrde2 Zfp397 Dennd1b Pecam1 Marchf7 Acacb Mrps10 Pcdhb5 Eif5b Grik2 Rexo4 Mrrf Vps28 Hyal3 Parpbp Idi1 Prmt6 Gmpr2 Stau1 Uqcr10
Ubald2 Tmem143 Ehd4 Pdlim5 Mfsd8 Eif2s2 Mapk10 Rack1 Mrpl18 Ears2 Zmat1 Mdh1b Klhdc8a Homer1 Camk2d Ctnna3 Eya3 Kbtbd4 Ifi27 Npm1 Hgsnat Sema5b Eif2a Bclaf1 Sike1
Elmo2 Stk38 Rsu1 Mtbp Itpr3 Tdg Pbx4 Cdk5r2 Chfr Msl3 Ints12 Rpap3 Or8g4 Arl8a Pcnp Commd1 Actr1b Pfkfb2 Slx4 Med18 Nabp2 Miip Timmdc1 Wnk1 Fam234a
Taco1 Tma16 Hadha Mok Slc35d1 Ikzf2 Psen1 Tor1aip2 Hap1 Depdc5 Phf14 Ngdn Mtch2 Uspl1 Gstm4 Arfgap1 Hsf1 Atp5if1 Pex12 Mpzl3 Mindy3 Dph5 Gpr85 Atp8b2 Zfp710
Zfp933 Vars1 Pcdhb7 Gm28051 Eif2b4 Trmt11 Rapgef6 Hltf Slc33a1 4930579F01Rik Rbl1 Rhobtb1 Serinc2 Brf2 Ppm1a Mblac1 Vwa3b Uck2 Anp32e Phlpp1 Zkscan3 Selenoi Sp1 Trib2 Gpr108
Wdr36 Rpl5 Ccnt2 Pdzd2 Tnfrsf22 Kpna1 Lrp2bp Zfas1 Trappc5 Dda1 Tmem184a Gm20422 Bex1 Cfap61 Pms1 Ccdc34 Donson Klhl24 Rhox4b Btf3l4 Cfap210 Tmem71 Zfp93 Prr11 BC024978
Asb13 Fkbp1a Serinc4 Snrnp35 Inpp1 Qsox2 Mrpl24 Map9 Smc3 Ptprj Epc1 Zfp707 Marchf8 Rnf24 H2ac25 Zfp580 Rpf2 Tmed4 Erh Pold3 Gucd1 Nbdy Stim2 Ppp6r3 Xntrpc
4930447C04Rik Akirin2 Blm Mppe1 Six3 Ap2s1 Drc3 Nopchap1 Snap23 Dusp19 Pex13 Lrp11 Ehf Zc3h12b Ier3ip1 Commd10 Hnrnpul2 Rbm7 Zfp106 Gabpb1 Tmem19 Fmn2 Psd Kxd1 Pmvk
Zmynd12 Ppp2r2d Odad4 Atg101 Kcnh6 Map2k2 Rsl24d1 Pip4p2 Brca2 Drc8 Sec31a Prune1 Tmem167 Ccnb2 Sec23b Lrrc14b Uba6 Dock4 Pkd1l3 Smn1 Vps4b Trappc14 Lsm14b Mysm1 Sgms2
Rad1 Agtpbp1 Morf4l2 Ppid Naif1 Caap1 Lrrc3b Strn3 Polq Abcg2 Arhgef2 Dlg3 Iscu B3galt1 Scrn1 Hsbp1 Mgat4b Khk Ndufb5 Ddb1 Fkbp14 Pole3 Ten1 Pam Sec11a
Myo19 Ehmt1 Ubxn10 Uba5 Wasl Ppp2r5c Ext1 Elovl7 Heatr5a Pik3ip1 Acsbg1 Vpreb1a Stard10 Klhl4 Exosc3 Cmc4 Rd3 Sec22c Tbck Rps3a1 Pacrg Atp5mc2 Hexa Utp14a Txnrd1
Parp10 Ube2z Pcdhgc4 Srm Cplx2 Fev Tbxas1 B4galt7 Pum2 Traip Rab13 Zbtb39 Rab23 Cntrl Etfdh Zfp13 Gtf3c4 Ncstn Prkci Grb7 Vwa5a Acd Tshz1 Rhox2d Fis1
Myh9 Upf2 Zbtb41 Fam193a Cerkl Nifk Bpifa3 Methig1 Gclm Prpf39 Soat1 Vps54 Chka Bpgm Atp5po Cacfd1 Trub1 Fbf1 Gm14305 Stard4 Thoc2 H3c2 Mrpl15 Tmcc2 G3bp2
Tcf12 Mcub Vwa2 Polg Atp6v0a4 Fgfbp3 Actr6 Pcdhb11 Tmprss7 Usp5 Pck2 Tmem101
